Organism: Macaca mulatta
Source: Gene Ontology annotations
Aspect: molecular function
Evidence codes: IBA biological aspect of ancestor; IEA electronic annotation

Genes annotated directly (3):
- SARM1 (sterile alpha and TIR motif containing 1): enables, IBA; IEA
- SIRAL2 (SIR2 antiphage like 2): enables, IBA
- SIRAL1 (SIR2 antiphage like 1): enables, IBA; IEA

GO term: NAD+ nucleosidase activity
Catalysis of the reaction: NAD+ + H2O = ADP-D-ribose + nicotinamide + H+.
Identifier: GO:0003953
Synonyms: beta-NAD(+) glycohydrolase activity; diphosphopyridine nucleosidase activity; DPNase activity; NAD glycohydrolase activity; NAD nucleosidase activity; NAD(+) glycohydrolase activity
Parent terms: is a hydrolase activity, hydrolyzing N-glycosyl compounds
